positive regulation of Fc-gamma receptor signaling pathway involved in phagocytosis (GO:1905451)
Mus musculus, miEAA, GO Annotations indirect mature

microRNAs (8):
- mmu-miR-129-5p
- mmu-miR-532-3p
- mmu-miR-155-5p
- mmu-miR-362-5p
- mmu-miR-425-5p
- mmu-miR-3971
- mmu-miR-670-5p
- mmu-miR-17-5p
